# cell trailing edge

Organism: Mus musculus
Source: Gene Ontology annotations
Aspect: cellular component
Evidence codes: IDA direct assay

The area of a motile cell opposite to the direction of movement.

Genes annotated directly (1):
- Prickle1 (prickle planar cell polarity protein 1): is active in, IDA PMID:27378169

Further genes annotated to more specific terms (15):
Bst1 Dnm2 Ezr Flot1 Flot2 Icam2 Icam5 Msn Myh9 Pip5k1b Pip5k1c Pstpip1 Scimp Selplg Spn

Identifier: GO:0031254
Synonyms: back of cell; trailing edge
Parent terms: is a cellular anatomical structure
Child terms with annotated genes: uropod (15); cell trailing edge membrane (2)
